# RP11-297P16.4

Organism: Homo sapiens
Source: miEAA, NPInter mature

microRNAs (1):
- hsa-miR-106a-3p
